# lactacystin

Organism: Homo sapiens
Source: Harmonizome dataset CTD Gene-Chemical Interactions
Set type: chemical
Association: gene-chemical associations by manual literature curation
Measurement: association by literature curation

L-Cysteine substituted at nitrogen by an acetyl group and at sulfur by a substituted-lactam carbonyl group. (Chemical Entities of Biological Interest Ontology, CHEBI_52722)

Genes (70):
- AGT (angiotensinogen)
- AHR (aryl hydrocarbon receptor)
- AIFM1 (apoptosis inducing factor mitochondria associated 1)
- APOB (apolipoprotein B)
- APP (amyloid beta precursor protein)
- ATP1A1 (ATPase Na+/K+ transporting subunit alpha 1)
- BCL2 (BCL2 apoptosis regulator)
- BCL2L1 (BCL2 like 1)
- CASP3 (caspase 3)
- CASP8 (caspase 8)
- CCND1 (cyclin D1)
- CCNE1 (cyclin E1)
- CCS (copper chaperone for superoxide dismutase)
- CDKN1B (cyclin dependent kinase inhibitor 1B)
- CEBPB (CCAAT enhancer binding protein beta)
- CEBPD (CCAAT enhancer binding protein delta)
- COMT (catechol-O-methyltransferase)
- CP (ceruloplasmin)
- CTNNB1 (catenin beta 1)
- DIO2 (iodothyronine deiodinase 2)
- EIF4E (eukaryotic translation initiation factor 4E)
- FZR1 (fizzy and cell division cycle 20 related 1)
- GLS (glutaminase)
- GRIA1 (glutamate ionotropic receptor AMPA type subunit 1)
- GRIA2 (glutamate ionotropic receptor AMPA type subunit 2)
- HIF1A (hypoxia inducible factor 1 subunit alpha)
- HMOX1 (heme oxygenase 1)
- HPX (hemopexin)
- HSF1 (heat shock transcription factor 1)
- HSF2 (heat shock transcription factor 2)
- IL6 (interleukin 6)
- ITGAM (integrin subunit alpha M)
- MAPK1 (mitogen-activated protein kinase 1)
- MAPK3 (mitogen-activated protein kinase 3)
- MAPK8 (mitogen-activated protein kinase 8)
- MAPK8IP1 (mitogen-activated protein kinase 8 interacting protein 1)
- MTTP (microsomal triglyceride transfer protein)
- NFE2L2 (NFE2 like bZIP transcription factor 2)
- NFKBIA (NFKB inhibitor alpha)
- NOL3 (nucleolar protein 3)
- NOS2 (nitric oxide synthase 2)
- OTC (ornithine transcarbamylase)
- PARK7 (Parkinsonism associated deglycase)
- PDIA2 (protein disulfide isomerase family A member 2)
- PFKFB3 (6-phosphofructo-2-kinase/fructose-2,6-biphosphatase 3)
- PRKCB (protein kinase C beta)
- PSMB10 (proteasome 20S subunit beta 10)
- PSMB8 (proteasome 20S subunit beta 8)
- PSMD4 (proteasome 26S subunit ubiquitin receptor, non-ATPase 4)
- RELA (RELA proto-oncogene, NF-kB subunit)
- SERPINE1 (serpin family E member 1)
- SKP2 (S-phase kinase associated protein 2)
- SLC10A2 (solute carrier family 10 member 2)
- SLC31A1 (solute carrier family 31 member 1)
- SLC38A3 (solute carrier family 38 member 3)
- SNCA (synuclein alpha)
- SOD1 (superoxide dismutase 1)
- SPTAN1 (spectrin alpha, non-erythrocytic 1)
- STK11 (serine/threonine kinase 11)
- SYP (synaptophysin)
- TGFB1 (transforming growth factor beta 1)
- TNF (tumor necrosis factor)
- TOMM20 (translocase of outer mitochondrial membrane 20)
- TP53 (tumor protein p53)
- TP63 (tumor protein p63)
- TSC22D3 (TSC22 domain family member 3)
- UBXN1 (UBX domain protein 1)
- UCP2 (uncoupling protein 2)
- VCP (valosin containing protein)
- XBP1 (X-box binding protein 1)

Link: http://ctdbase.org/detail.go?type=chem&acc=C067713
